mitotic spindle formation (spindle phase one)
Schizosaccharomyces pombe, Gene Ontology annotations

The cell cycle process in which the distance is lengthened between poles of the mitotic spindle during mitotic prophase.

Identifier: GO:0061804
Synonyms: mitotic spindle elongation during mitotic prophase; mitotic spindle elongation during prophase; mitotic spindle elongation during prophase and prometaphase
Parent terms: is a mitotic spindle organization; part of mitotic spindle elongation; part of mitotic spindle assembly
Child terms with annotated genes: initial mitotic spindle pole body separation (2)
Aspect: biological process
Evidence codes: IMP mutant phenotype

Genes annotated directly (8):
- pcp1 (gamma tubulin complex linker, pericentrin/kendrin Pcp1): involved in, IMP PMID:19942852
- ase1 (antiparallel microtubule cross-linking factor Ase1): involved in, IMP PMID:24239120; IMP PMID:28513584; IMP PMID:32723864
- peg1 (CLASP family microtubule-associated protein): involved in, IMP PMID:28513584
- dam1 (DASH complex subunit Dam1): involved in, IMP PMID:24239120
- klp5 (kinesin-8 family plus-end directed microtubule motor Klp5): involved in, IMP PMID:24239120
- klp6 (kinesin-8 family plus-end directed microtubule motor Klp6): involved in, IMP PMID:24239120
- cut7 (kinesin-5 family plus-end directed microtubule motor, bimC subfamily Cut7): involved in, IMP PMID:24239120
- alp7 (kinetochore-associated protein Alp7): involved in, IMP PMID:14742702

Further genes annotated to more specific terms (1):
- nuf2 (protein Nuf2)
